Organism: Homo sapiens
Source: miEAA, miRWalk GO mature

microRNAs (57):
- hsa-miR-26b-5p
- hsa-miR-124-3p
- hsa-miR-181b-5p
- hsa-miR-24-3p
- hsa-let-7c-5p
- hsa-miR-96-5p
- hsa-miR-150-5p
- hsa-miR-221-3p
- hsa-miR-182-5p
- hsa-miR-744-5p
- hsa-miR-454-3p
- hsa-miR-98-5p
- hsa-miR-125b-5p
- hsa-miR-25-3p
- hsa-miR-27a-3p
- hsa-miR-34a-5p
- hsa-miR-455-3p
- hsa-miR-20a-5p
- hsa-miR-10b-5p
- hsa-miR-92a-3p
- hsa-miR-26a-5p
- hsa-miR-9-5p
- hsa-miR-192-5p
- hsa-miR-132-3p
- hsa-miR-612
- hsa-miR-320a-3p
- hsa-miR-423-5p
- hsa-miR-122-5p
- hsa-miR-505-3p
- hsa-miR-375-3p
- hsa-miR-1285-3p
- hsa-miR-214-3p
- hsa-miR-197-3p
- hsa-miR-605-5p
- hsa-miR-23a-3p
- hsa-miR-15a-5p
- hsa-miR-30d-5p
- hsa-miR-32-5p
- hsa-miR-155-5p
- hsa-miR-485-5p
- hsa-miR-22-3p
- hsa-miR-335-5p
- hsa-miR-652-3p
- hsa-miR-222-3p
- hsa-miR-143-3p
- hsa-let-7b-5p
- hsa-miR-16-5p
- hsa-miR-324-3p
- hsa-miR-125a-5p
- hsa-miR-324-5p
- hsa-miR-380-5p
- hsa-miR-608
- hsa-miR-504-5p
- hsa-miR-145-5p
- hsa-miR-215-5p
- hsa-miR-615-3p
- hsa-miR-339-5p

microRNA set: GO0030330 dna damage response signal transduction by p53 class mediator
